Organism: Homo sapiens
Source: Enrichr library BioPlex 2017
Set type: proteins that physically interact with the named protein or belong to its complex
Resource: http://bioplex.hms.harvard.edu/

Genes (15):
KIF2B CPNE2 ASB6 GPN2 MED21 POLR2D LMO2 POLR1C POLR2G PIH1D1 POLR2M TENT5A RPRD1B GIP SYDE1

Gene list: POLR2J
